Organism: Homo sapiens
Source: miEAA, miRTarBase mature

microRNAs (7):
- hsa-miR-197-3p
- hsa-miR-3619-3p
- hsa-miR-433-3p
- hsa-miR-5696
- hsa-miR-579-3p
- hsa-miR-664b-3p
- hsa-miR-96-3p

microRNA set: SSC5D
